Organism: Mus musculus
Source: miEAA, miRWalk GO mature

microRNAs (22):
mmu-miR-124-3p, mmu-miR-136-5p, mmu-miR-149-5p, mmu-miR-155-5p, mmu-miR-15a-5p, mmu-miR-17-5p, mmu-miR-181a-5p, mmu-miR-19b-3p, mmu-miR-223-3p, mmu-miR-26a-5p, mmu-miR-297a-5p, mmu-miR-301b-3p, mmu-miR-30e-5p, mmu-miR-324-3p, mmu-miR-340-5p, mmu-miR-34b-5p, mmu-miR-362-5p, mmu-miR-425-5p, mmu-miR-541-5p, mmu-miR-758-3p, mmu-miR-7b-5p, mmu-miR-9-5p

microRNA set: GO0005875 microtubule associated complex
